Therapeutic Target Database, clinical trial target

Drugs by highest clinical status
Phase 3: PF-07265803
Phase 2: AZD7624 (inhibitor); GSK2269557 (inhibitor); TAK-715 (inhibitor); MW150; ARRY-797 (inhibitor); BMS-582949 (inhibitor)
Phase 1/2: LY-2228820 (inhibitor)
Phase 1: PUR1800
Discontinued in Phase 1: TA-5493 (inhibitor); AZD-6703 (inhibitor); AVE-9940 (inhibitor); SB-281832 (inhibitor); ARRY-614 (modulator)
Terminated: AMG-548 (inhibitor)

Class: Kinase
Synonyms: p38) Stress-activated protein kinase; P38 MAPK; P38 MAP kinase; Mitogen-activated protein kinase p38
Target: Stress-activated protein kinase (p38)
